Organism: Homo sapiens
Source: miEAA, NPInter mature

microRNAs (39):
- hsa-miR-1226-3p
- hsa-miR-132-3p
- hsa-miR-149-3p
- hsa-miR-1915-3p
- hsa-miR-211-3p
- hsa-miR-2355-3p
- hsa-miR-2467-3p
- hsa-miR-2682-3p
- hsa-miR-3120-3p
- hsa-miR-3126-5p
- hsa-miR-3135b
- hsa-miR-3177-5p
- hsa-miR-3183
- hsa-miR-3185
- hsa-miR-3194-3p
- hsa-miR-3197
- hsa-miR-324-3p
- hsa-miR-34a-3p
- hsa-miR-3691-3p
- hsa-miR-4271
- hsa-miR-432-5p
- hsa-miR-4330
- hsa-miR-4440
- hsa-miR-4640-3p
- hsa-miR-4650-3p
- hsa-miR-4663
- hsa-miR-4721
- hsa-miR-4724-3p
- hsa-miR-4734
- hsa-miR-4783-3p
- hsa-miR-5006-3p
- hsa-miR-5100
- hsa-miR-5193
- hsa-miR-5582-3p
- hsa-miR-5586-3p
- hsa-miR-608
- hsa-miR-6081
- hsa-miR-6134
- hsa-miR-7-2-3p

microRNA set: RP11-108M9.3
